# Trachea-mucus secreting cell

Organism: Homo sapiens
Source: Harmonizome dataset Tabula Sapiens Gene-Cell Associations
Set type: cell type
Association: gene-cell type associations by differential expression of gene across cell types
Measurement: gene expression by RNA-seq

mucus secreting cell from trachea associated with CL_0000319 (Tabula Sapiens)

Genes (100):
SLC5A5, MUC5B, BPIFA1, SLC26A4, BPIFB2, VMO1, ATP12A, BPIFB1, CEACAM6, CFB, IL19, IDO1, GLYATL2, LCN2, CACNA1E, FCGBP, AGR2, MUC4, SCGB3A1, ABCA13, ANKRD36C, SLC51A, MSLN, SLC5A8, ERN2,
SRD5A3, CP, PBOV1, WFDC2, MIA, TSPAN1, SLC4A8, CHST6, SLC15A2, TMC5, GALNT6, SLC44A4, CXCL17, MUC16, ST6GALNAC1, GOLM1, CLDN22, RDH10, ATP7B, CATSPERB, FUT2, GNE, ANKRD36B, PAQR4, CEACAM5,
SPDEF, ABCA7, CDH26, MUC1, BCL2L15, RIMS1, FUT6, CYP2F1, SLC35C1, GALNT12, LYPD2, NKX3-1, PLEKHS1, SLPI, SLC4A11, CRYM, ATP2C2, MT1G, S100P, PRSS23, MACC1, TFF3, PRR15, ATP10B, HMGB3,
CXCL6, ADGRE3, PRSS22, SGSM3, DNAH5, EPS8L1, DTX2, MUC20, RNF183, DKK1, TVP23C-CDRT4, B3GNT7, NBEA, PIGR, SMIM33, UBD, ABO, SLC12A2, CXCL1, GABRP, UCMA, TCN1, MCU, DHRS9, DTX4
